Transcription factor: Spi1 (Spi-1 proto-oncogene) (part 10 of 11)
Species: Mus musculus
Database: UniBind robust binding sites
Method: ChIP-seq peaks with a well-placed motif match, within 1000 bases of a transcription start site; from most of the collection's experiments

Genes with a site, most supported first, continued:
ENSMUSG00000088075, Naaa, Gm35394, Tmem150cos, ENSMUSG00000087786, ENSMUSG00000106586, Gm42522, Ptpn13, Brdt, Lpcat2b, ENSMUSG00000090558, 4930428O21Rik, ENSMUSG00000060730, Dgkq, P2rx2, Ttc28, Mn1, Myo18b, Gm43336, Ywhaq-ps2, 2210016L21Rik, ENSMUSG00000106838, Msi1, Mir7029, ENSMUSG00000086055,
Ccdc60, Gm42853, Nos1, Gm5563, Gm43571, Mir8115, Tmem120b, Rhof, Gm23458, Tmem132d, Piwil1, Sumf2, Gm6598, Gm42885, Eln, ENSMUSG00000107318, Cldn13, Cldn3, Vps37d, Gm43500, Tbl2, Fkbp6, Nsun5, Muc3a, Ephb4,
Mir6418, Cyp2w1, Gper1, Tmem184a, ENSMUSG00000064694, ENSMUSG00000084934, ENSMUSG00000104978, Zdhhc4, ENSMUSG00000089889, Gm9497, Baiap2l1, Dmrt1i, Wasf3, Gm8494, ENSMUSG00000104845, Gm25091, Gm23202, Pdx1, Gm15406, ENSMUSG00000106764, Kl, ENSMUSG00000107154, Dlx5, ENSMUSG00000088118, Gm26075,
Nxph1, Gm24985, Gm43844, Asz1, Kcnd2, ENSMUSG00000106871, Cadps2, Gpr37, Grm8, Lep, Cpa5, Gm14528, Gm6117, Chchd3, Ptn, ENSMUSG00000107026, Fmc1, Moxd2, Gm5409, Gm37841, Trpv6, Gm44032, Mir704, ENSMUSG00000092928, Rarres2,
Repin1, Gm44965, Gimap8, Gm32479, Mir196b, Evx1, Vmn1r13, Nap1l5, Mmrn1, ENSMUSG00000097924, Gm18839, Gm4761, Igkv9-119, Gm43007, Gm42612, Gm42925, Igkv1-88, Igkv4-81, Igkv4-61, ENSMUSG00000104679, Igkv5-39, ENSMUSG00000105727, Igkv3-5, Igkv3-1, Igkj1,
Igkj2, Igkj3, Gm44174, Atoh8, Sftpb, Jkampl, 1700065L07Rik, Ctnna2, Gcfc2, Sema4f, 1700003E16Rik, Wdr54, Bola3, Gm7424, Gm33024, Gm44011, Emx1, A430078I02Rik, Mgll, Gm15612, Chst13, Uroc1, Cfap100, Klf15, Grip2,
Gm43923, Gm44065, Uba3, Lmod3, ENSMUSG00000107989, Pdzrn3, Grm7, Gm20387, Rad18, Mkrn2, Gm24008, Gm43866, Gm44237, Zfp637, Ret, ENSMUSG00000107933, Cacna2d4, ENSMUSG00000095086, Gm43915, Gm43933, A2m, ENSMUSG00000108090, Gm10420, ENSMUSG00000107066, Gm23751,
Kcna5, Kcna6, Mir7233, Gm42811, Clec2i, Klra6, Klra7, Gm55414, Gm44084, Gm25434, ENSMUSG00000108229, ENSMUSG00000100707, Slco1a4, Slco1a5, Recql, Golt1b, ENSMUSG00000087302, Sox5os2, Gm22792, Gm43910, ENSMUSG00000107964, Mir3572, Tnnt1, Gm6855, Tmem238,
Zfp784, Gm18757, Lgalsl2, Gm45148, Gm20715, ENSMUSG00000109177, Gm44697, ENSMUSG00000107520, Vmn1r80, Chmp2a, Cabp5, Snord23, Gm26473, Pnma8b, Ceacam11, Psg20, Gm44563, Gm44565, Psg19, Nova2, Gpr4, ENSMUSG00000108854, Gm5893, Dmrtc2, Lypd4,
ENSMUSG00000081732, Erich4, Axl, Gm29920, ENSMUSG00000108314, ENSMUSG00000108968, Ifnl2, Fbxo27, Lgals7, Mir1963, Catsperg2, ENSMUSG00000063623, Arhgap33os, Igflr1, Ffar3, Gm12756, Slc7a9, Gm38285, ENSMUSG00000104420, Gm44806, Vstm2b, A230077H06Rik, ENSMUSG00000092281, Siglecl2, Klk10,
Klk1b12-ps, ENSMUSG00000088439, Syt3, Lrrc4b, Kcnc3, ENSMUSG00000109491, Ptov1, Slc17a7, Ppfia3, Mtag2, Gm45619, Kcna7, Rasip1, Sack1e, Myod1, Kcnc1, Tmem86a, ENSMUSG00000101622, Mrgprb2, Gm45282, Ccdc179, Gm44506, Gabrg3, Gm9962, Ube3a,
Gm38393, Snrpn, Snurf, Gm44644, A230057D06Rik, Gm23431, Otud7a, 4930554H23Rik, Gm44718, Gm26827, Adamts17, Gm44887, B130024G19Rik, Gm36011, A730056A06Rik, ENSMUSG00000089391, Fam174b, ENSMUSG00000091890, Gm38143, Gm37608, ENSMUSG00000108616, LOC118567517, Gm44951, Gm15544, Ndufs6b,
Gm45698, Gm45056, Gm44928, Tyr, Gm8183, AI314278, ENSMUSG00000092071, Gm15416, Gm44633, Ndufc2, ENSMUSG00000097749, ENSMUSG00000109149, Gm44934, Gm45188, Gm44914, Gm19182, Dnajb13, Clpb, Or51h5, Or51ac3, Or52a24, Or51l4, ENSMUSG00000083967, Hbb-bh3, Hbb-y,
Or51ai2, Or51k1, Or52n4, Usp17lb, Usp17la, Gm45275, Dnhd1, Dchs1, Gvin3, Or2ag18, Or2d3c, Rbmxl2, Gm9449, Or10a49, Tub, Nrip3, Gm45515, Gm18780, Gm45454, Gm45033, Gm4366, Anks4b, Gm9165, Gm27991, Gm45079,
ENSMUSG00000108351, 1700025J12Rik, Prkcb, Cacng3, Gm45847, Gm45846, Hs3st4, Gm27040, Mir7059, Dctpp1, Zfp689, B130055M24Rik, Ctf1, Gm21974, Vkorc1, ENSMUSG00000077283, Gm4259, Gm45719, Gm44647, Gm44625, ENSMUSG00000109066, Nps, ENSMUSG00000109598, Gm5904, Gm6249,
Gm45397, Tcerg1l, Ppp2r2d, Mapk1ip1, Nkx6-2, Kndc1, Prap1, Or6ae1, ENSMUSG00000109875, Or12j2, Or13a28, Or13a26, Cyp2e1, Gm5905, Cdhr5, Drd4, Tmem80, Deaf1, Muc5b, Dusp8, Trpm5, ENSMUSG00000099240, Gm44732, Cdkn1c, ENSMUSG00000076944,
ENSMUSG00000108874, ENSMUSG00000109442, Rps23rg1, Cd209b, Evi5l, Gm18393, 4933430N04Rik, Nalf1, ENSMUSG00000105098, ENSMUSG00000108847, ENSMUSG00000109986, ENSMUSG00000109995, Grtp1, ENSMUSG00000099338, ENSMUSG00000107531, 1700029H14Rik, Dlgap2, ENSMUSG00000085371, BB014433, ENSMUSG00000083218, ENSMUSG00000098476, ENSMUSG00000095766, Nek3, Gm26714, Gm16159,
Smim18, ENSMUSG00000097106, Gm8423, Adam34, Gm6329, Helt, Gm22857, Gm31786, ENSMUSG00000110544, Tenm3, Gm45323, Gm45263, Hpgd, Gm45635, BC030500, Galntl6, Trim75, ENSMUSG00000086156, Naf1, Gm10660, Gm45739, Gm19170, Fkbp8, Mir7240, ENSMUSG00000020887,
Map1s, Abhd8, Ccdc194, Or1ab2, Sin3b, Gm45791, Gm45714, Abce1, Mgat4d, ENSMUSG00000086067, Mast1, Hook2, Cks1brt, Siah1a, ENSMUSG00000074178, Heatr3, Mir7071, ENSMUSG00000109755, ENSMUSG00000099664, ENSMUSG00000099812, Gm21817, Gm45766, Gm30606, Amfr, Gm45774,
Ndrg4, Gm45843, ENSMUSG00000110497, Nol3, Atp6v0d1, Dus2, Ddx28, ENSMUSG00000083734, Tmed6, ENSMUSG00000102271, ENSMUSG00000090039, Vat1l, ENSMUSG00000110470, Gm18709, Irf8, Cdh15, Gm45856, Kcnk1, Tarbp1, Gm38574, Gm10722, Gm10719, 4930433N12Rik, Gm31138, Kbtbd3,
Pdgfd, Gm48675, Mmp1b, Mmp3, Mir5618, Gm16833, Arhgap42, Gm47333, Gm47535, Gm47326, Or7e166, Or7e172-ps1, Icam5, Mir1900, Gm47079, Spc24, ENSMUSG00000094627, Dpy19l2, Gm1110, Opcml, ENSMUSG00000097701, ENSMUSG00000111468, 4933422A05Rik, ENSMUSG00000088605, Pate9,
Chek1, Gm48716, Robo4, Vsig2, Panx3, Or8a1, ENSMUSG00000101963, Or8d4, ENSMUSG00000110992, ENSMUSG00000060467, Gm47186, Bace1, Apoc3, Ankk1, Plet1os, 2310030G06Rik, Arhgap20, Btf3-ps15, AI593442, Gm1715, Elmod1, Mir5710, Hykk, Chrna5, 4930563M21Rik,
ENSMUSG00000097604, Hcn4, ENSMUSG00000052143, I730028E13Rik, Gm25995, Gm24347, Ankdd1a, Rps27l, M5C1000I18Rik, Gm19353, Gm37710, Nr1h2-ps, Gm16551, Gm20649, Onecut1, ENSMUSG00000090001, ENSMUSG00000105435, Gm34005, Hmgcll1, Gm26903, Fbxo9, Gm3126, ENSMUSG00000059422, ENSMUSG00000110856, Gm27226,
ENSMUSG00000111774, Rps27a-ps2, Sh3bgrl2, Ttk, 4930554C24Rik, Gm48830, Gm48834, Ube3d, Snap91, Ripply2, Gm20537, 9430037G07Rik, 9330159M07Rik, Gm26611, Ankrd34c, ENSMUSG00000110827, Paqr9, Gm8520, Rbp1, Gm47803, Gm29385, ENSMUSG00000103026, Ephb1, Ryk, Slco2a1,
Gm37166, Inhca, Tmem108, Gm33054, ENSMUSG00000100346, ENSMUSG00000088204, Alas1, Gm33564, Rrp9, Gm37612, Gm17118, Gm38150, Mst1, Amt, P4htm, ENSMUSG00000093067, Gm37284, Fbxw16, Gm42493, Ngp, Setd2, 4930545L08Rik, Mir467h, ENSMUSG00000080495, ENSMUSG00000080636,
Gm31410, Itga9, Vill, Acaa1b, Gm26448, Gm18101, Cck, ENSMUSG00000097820, Gm47115, Gm47117, ENSMUSG00000111605, Ano10, 9530059O14Rik, Topaz1, Zfp660, Tgm4, Gm17120, ENSMUSG00000075918, Gm14380, Glod5, B630019K06Rik, Rpgr, ENSMUSG00000065068, Gm14883, Ndufb11,
Rbm10, Elk1, 6030498E09Rik, Gm14643, Sh2d1a, Dcaf12l2, Gm14697, Gm15037, ENSMUSG00000084612, ENSMUSG00000089217, Mmgt1, Vgll1, ENSMUSG00000085808, Gpr101, Zic3, ENSMUSG00000090546, Ids, Hmgb3, Gpr50, Xlr4a, Xlr4c, Gm23615, ENSMUSG00000082447, Xlr4e-ps, Gm5937,
ENSMUSG00000065661, Tab3, ENSMUSG00000087255, Fam90a1b, Pfn5, Hsf3, Eda, Chic1, ENSMUSG00000099312, ENSMUSG00000088036, Gm6285, ENSMUSG00000080380, Pabpc5, ENSMUSG00000080788, Nxf7, ENSMUSG00000083223, Nxf3, Tceal5, ENSMUSG00000082011, Gm6373, Kcne5, ENSMUSG00000082423, Rnf138rt1, Egfl6, Gm7341,
Gm37587, Gm6123, Gm17101, ENSMUSG00000104352, Gm19026, Gm42492, ENSMUSG00000102135, Gm37489, ENSMUSG00000098201, ENSMUSG00000103067, ENSMUSG00000102272, Gm37702, Gm38120, Gm38319, Lactb2, Kcnb2, Gm25227, Gm28669, ENSMUSG00000101652, Gm7568, ENSMUSG00000100538, Pkhd1, Gm28064, Gm5696, Gm28239,
Ppp1r14bl, Gm24176, Col9a1, Gm37331, Gm37077, Adgrb3, Gm9884, Khdrbs2, Gm28306, Amer3, ENSMUSG00000045815, ENSMUSG00000104098, Gm19430, Gm37068, Hs6st1, Gm37335, ENSMUSG00000102202, Mir6897, Gm42417, ENSMUSG00000089906, Gm37135, ENSMUSG00000102650, Gm15457, Gm37707, Pdcl3,
Creg2, Gm16894, ENSMUSG00000103106, ENSMUSG00000104199, Gm20646, Ecrg4, Gm29157, ENSMUSG00000100764, Gm28893, Gm28388, Cavin2, Gm23460, Gm29670, Gm37633, Hecw2, ENSMUSG00000089245, ENSMUSG00000104310, 1700066M21Rik, 4930558J18Rik, Gm24548, Gm55816, Gm25502, ENSMUSG00000101188, ENSMUSG00000086795, Ctla4,
Pard3b, Pth2r, Gm37181, Gm15670, Gm28497, Spag16, ENSMUSG00000099707, Gm15843, Gm45859, Igfbp2, Teshl, Fev, Cryba2, Mir375, Gm15841, Gm29253, Des, Gmppa, Slc4a3, Gm816, Pax3, Gm28066, Gm37114, ENSMUSG00000100744, Gm47959,
ENSMUSG00000100432, Gm37517, Sphkap, ENSMUSG00000094946, Dner, Gm38374, Gm37738, ENSMUSG00000101751, G530012D18Rik, Htr2b, Snord82, Tex44, Chrnd, Ugt1a8, Gm15371, Platr5, ENSMUSG00000099544, Gm38277, ENSMUSG00000098368, ENSMUSG00000101997, Erfe, Ift54, ENSMUSG00000101705, Or6b2, Or9s27,
Gm44098, Or9s14, ENSMUSG00000101995, 9430060I03Rik, Gm28086, Gm7867, Bok, ENSMUSG00000089782, Gm29461, ENSMUSG00000084704, ENSMUSG00000101330, Phlpp1, Gm20753, Serpinb3a, Gm15390, Serpinb8, Gm29088, Cntnap5a, Gm17916, ENSMUSG00000092948, Gm28466, Tfcp2l1, ENSMUSG00000101179, Inhbb, Gm29658,
En1, Gm28912, Lypd1, ENSMUSG00000099760, ENSMUSG00000100078, ENSMUSG00000100623, Cd55, ENSMUSG00000085526, Gm37109, AA986860, ENSMUSG00000089256, Slc60a1, Cntn2, Optc, Gm15851, ENSMUSG00000097988, Gm28883, Pkp1, Mroh3, Gm26568, Gpr25, ENSMUSG00000099337, Gm37799, ENSMUSG00000104360, ENSMUSG00000104291,
Gm16304, Kcnt2, ENSMUSG00000095238, ENSMUSG00000104812, ENSMUSG00000088498, ENSMUSG00000080950, 1700040K01Rik, Gm28512, ENSMUSG00000104181, Lhx4, Gm38038, ENSMUSG00000101523, ENSMUSG00000046057, Brinp2, Gm37848, 4930562F07Rik, Gm38329, Gm37729, Gm37072, Ankrd45, Fasl, Gm7496, 4930558K02Rik, Gm37767, Gm16101,
ENSMUSG00000092188, Gm26685, Gm20743, ENSMUSG00000087886, Gm37856, Mael, Ildr2, Gm4954, Gm16701, Gm36980, Ccdc190, Fcrla, Ppox, ENSMUSG00000079137, F11r, Atp1a2, Gm2710, Apcs, ENSMUSG00000106299, Fmn2, Grem2, ENSMUSG00000094820, Gm38081, Gm38146, Gm37706,
Catspere1, Catspere2, ENSMUSG00000102493, Gm24405, Gm16564, Gm18036, Degs1l, Dnah14, Gm37177, Rpl21-ps1, C130074G19Rik, Bpnt1, Gm52958, Gm37272, D1Pas1, Gm37912, Gm37896, Gm37929, Kctd3, Gm37239, Gm37422, Spata45, Gm37349, Gm26203, Gm15867,
Gm16148, Rgs17, ENSMUSG00000081497, Gm48749, Gm48748, Gm48755, Gm48282, Gm25682, Gm48279, Gm31904, Gm10944, Aig1, ENSMUSG00000096790, Gm8330, ENSMUSG00000091367, ENSMUSG00000110770, Gm48545, 4930405J17Rik, Gm48385, 1700020N01Rik, Gm5421, Gm10825, Slc2a12, Eya4, Enpp3,
ENSMUSG00000111970, Smlr1, Gm29571, ENSMUSG00000088978, ENSMUSG00000098898, Lama2, 2310057J18Rik, ENSMUSG00000110986, Gm47704, Nkain2, Tspyl4, Col10a1, Gm18252, Gm48839, Gm8948, Slc22a16, Cep57l1, ENSMUSG00000088165, ENSMUSG00000081873, Gm15198, Afg1l, Rps19-ps11, Gm22503, ENSMUSG00000076282, Gm26016,
Popdc3, Gm15934, Gm49339, Lilrb4b, Lilrb4a, Vgll2, Gm18513, Ros1, Nepn, Gm36173, Gm47915, Rps8-ps1, Hsf2, 4930467K11Rik, Duxf2, Duxf4, Gm23058, ENSMUSG00000093573, Nodal, Npffr1, Mir7662, Tacr2, ENSMUSG00000112378, Gm48072, ENSMUSG00000112411,
ENSMUSG00000048185, 1700023F02Rik, ENSMUSG00000112333, ENSMUSG00000111941, ENSMUSG00000037747, ENSMUSG00000112813, ENSMUSG00000053830, Gm15398, Gm5779, ENSMUSG00000084622, Gm48148, Lrrc75b, ENSMUSG00000112789, Gm16220, Zfp280b, Mir678, Pcbp3, Krtap12-20, Krtap10-30, Krtap10-21, Krtap10-31, Or10b1, ENSMUSG00000099247, Gm5951, Or7a38,
Or7a42, Or7a41, C2cd4c, Cimap1d, Polr2e, Mir6911, Plk5, ENSMUSG00000084658, Tmprss9, Mir6913, Gm47560, Slc41a2, Gm47358, ENSMUSG00000111609, ENSMUSG00000112479, Gm47366, Gm47365, Gm1559, ENSMUSG00000112613, Gm48461, 4930555G07Rik, ENSMUSG00000112222, Sycp3, Gm29807, Gm47590,
Gm24119, Mir135a-2, ENSMUSG00000098979, ENSMUSG00000098664, Gm49783, ENSMUSG00000087798, 2310039L15Rik, ENSMUSG00000112450, 4930459C07Rik, ENSMUSG00000112647, Gm48085, Gm20110, Gm4781, Slc6a15, Gm22945, ENSMUSG00000084545, Myf6, Brcc3dc, ENSMUSG00000105768, Gm22186, Gm20758, Kcnc2, ENSMUSG00000084501, Myrfl, ENSMUSG00000112242,
ENSMUSG00000112796, ENSMUSG00000096357, Gm47899, Saxo6, Gm38403, 1700025F24Rik, Gm38141, ENSMUSG00000088924, Gm48341, Gm10741, Tbc1d30, ENSMUSG00000092841, ENSMUSG00000112417, Slc26a10, Rdh1, Rdh16f1, Rdh16f2, Atp5f1b, Snord59a, ENSMUSG00000093245, Mir677, Mir6917, Mmp19, ENSMUSG00000097691, ENSMUSG00000084732,
Or10p1, Or6c216, ENSMUSG00000087111, Gm12735, ENSMUSG00000082658, Osbp2, ENSMUSG00000084170, Sec14l4, Sec14l2, Cabp7, Kremen1, Pgam2, Aebp1, Npc1l1, Gm24313, ENSMUSG00000065686, Gm11977, Igfbp3, Pkd1l1, Vwc2, Cobl, ENSMUSG00000084055, Gm37319, Vstm2a, Gm12023,
Gm23021, Gm37818, ENSMUSG00000086911, ENSMUSG00000088223, ENSMUSG00000084259, Gm12050, Gm12051, Ahsa2, 1700030C12Rik, Gm47279, ENSMUSG00000087741, ENSMUSG00000104783, Mir6372, ENSMUSG00000082294, ENSMUSG00000084588, Mir216b, Mir216c, Efemp1, Gm23109, ENSMUSG00000080906, Gm12104, ENSMUSG00000085772, Gm12111, Foxi1, 4930403D09Rik,
ENSMUSG00000080749, C1qtnf2, 4930597A21Rik, Gm38087, Gm22284, ENSMUSG00000083017, Garin3, Sgcd, Gm12180, Snord96a, Or2t26, Or2y1f, Or2y14, ENSMUSG00000069890, Rasgef1c, ENSMUSG00000082545, Gm12199, Gm12201, Jade2, Or2y8, Skp1, Fstl4, ENSMUSG00000058073, Gm12212, ENSMUSG00000084419,
Il5, Acsl6, ENSMUSG00000078151, Lyrm7os, Anxa6, Slc36a3, Gm22884, Gm12238, ENSMUSG00000086460, Nmur2, ENSMUSG00000081749, Gria1, Gm12242, Gm12250, Gm12251, Gm12253, Or2av9, Or2t50-ps1, Gm12570, Or2ak6, Or2ak4, Or2t44, Or5af2, Or5af1, H2ac25,
H2bc26, ENSMUSG00000106175, Gjc2, Wnt3a, Wnt9a, Prss38, Gm15755, Or2w25, ENSMUSG00000085551, Mir6922, Gm12265, ENSMUSG00000096745, ENSMUSG00000093978, Map2k3, Kcnj12, Rnf112, Sack1g, Gm26964, ENSMUSG00000083212, Myocd, Gm12295, Dnah9, Gm12296, ENSMUSG00000085926, Gm12306,
Tmem88, ENSMUSG00000098432, Fgf11, Spem3, Slc2a4, ENSMUSG00000084251, ENSMUSG00000082145, Gltpd2, ENSMUSG00000093858, Smim48, ENSMUSG00000085230, Gm22927, Aipl1, ENSMUSG00000089224, Aspa, Gm49340, Spata22, ENSMUSG00000069824, Gm44923, Gm44638, Rap1gap2, Gm16032, Mir6926, ENSMUSG00000085738, Rpa1,
Smyd4, Gm12336, Mir22, Gm12341, Bhlha9, Gm12346, ENSMUSG00000064540, Snord4a, Gm11192, Slc13a2os, Gm44787, Gm25867, Gm24887, ENSMUSG00000081663, ENSMUSG00000086971, 1700071K01Rik, ENSMUSG00000084996, Ccl8, ENSMUSG00000081828, Gm48468, ENSMUSG00000081449, ENSMUSG00000088631, Znhit3, Rpl13-ps1, Tbx4,
Hsf5, ENSMUSG00000018378, ENSMUSG00000108634, Gm45883, Smim36, Gm11501, Gm25113, Ca10, Gm11513, Dlx3, Gm22423, Hoxb5, Copz2, Mir152, Gm11573, Gm11611, Pnmt, ENSMUSG00000089223, ENSMUSG00000085955, Rapgefl1, ENSMUSG00000064491, Krt25, Krt26, Gm11940, Krt40,
Krtap3-1, Krtap1-5, Krtap9-3, Krtap4-1, Krtap4-7, Krtap4-6, ENSMUSG00000082344, Gm52962, Gm14180, Krtap4-22, Krtap4-8, Krtap4-16, Krtap31-3, ENSMUSG00000086688, Krtap16-1, Krtap17-1, Krt13, Krt15, Krt9, Fkbp10, P3h4, Klhl11, Gm44544, Ghdc, Aarsd1,
Mir6930, ENSMUSG00000082487, ENSMUSG00000086283, Meioc, Adam11, Gfap, 2410004I01Rik, Spata32, Gm11643, Gm11642, Wnt3, Crhr1, Gm11660, ENSMUSG00000080694, Gm11622, ENSMUSG00000081965, Scn4a, ENSMUSG00000081103, Apoh, Gm11670, Gm11684, 1700012B07Rik, Abca5, Kcnj16, ENSMUSG00000082448,
ENSMUSG00000085324, Gm11736, Sdk2, 4932435O22Rik, Trim80, Nup85, Gm11704, Mir5621, Recql5os1, ENSMUSG00000064588, Ube2o, ENSMUSG00000078586, Mxra7, Gm11733, Tmem235, Lgals3bp, Gm11762, ENSMUSG00000088670, Baiap2, Gm11767, Cep131, ENSMUSG00000053613, Ogfod3, Hexd, Ptchd3,
Gm15643, ENSMUSG00000112105, Fam228a, ENSMUSG00000112404, Gm48764, Osr1, Kcns3, ENSMUSG00000103287, 4930511A02Rik, Gm47833, Gm25610, Gm48201, Gm35208, Rpl21-ps2, Nbas, ENSMUSG00000096163, ENSMUSG00000113397, Gm49374, Lratd1, Gm48605, ENSMUSG00000105567, Gm48291, Kcnf1, Gm22748, Gm49330,
Gm48318, ENSMUSG00000113132, Zfp996, Gm48446, Gm48525, Gm6802, Gm48637, Gm4425, Gm47385, Gm47437, Rnf144a, Mir6538, Gm47799, Rsad2, Gm31333, Gm15691, Sntg2, Alkal2, ENSMUSG00000112546, Fam110c, Gm25913, Ferd3l, ENSMUSG00000114082, Gm18025, Prps1l1,
Mir680-3, Agr2, ENSMUSG00000114135, Gm18026, Gm34408, Gm47832, Gm19441, ENSMUSG00000114166, Gm47368, Gm33680, Prkd1, Gm48779, Coch, ENSMUSG00000112746, Gm35818, Gm47553, Gm6218, ENSMUSG00000096214, Gm27014, ENSMUSG00000113137, Rpl18a-ps1, Aldoart2, ENSMUSG00000093300, Nkx2-9, ENSMUSG00000089894,
Gm46329, ENSMUSG00000089603, ENSMUSG00000113456, Gm6353, Wdr20rt, Gm26015, ENSMUSG00000077270, Gm47989, Gm47456, Gm31447, Gm18113, ENSMUSG00000020992, Abhd12b, 4930447C04Rik, Gm8075, Syt16, Sertad4b-ps, Ppp1r36, Ccdc196, ENSMUSG00000098601, ENSMUSG00000112708, ENSMUSG00000065115, Slc10a1, Smoc1, Mir3067,
Slc8a3, Gm5435, ENSMUSG00000113431, Vsx2, Syndig1l, Zc2hc1c, Gm26531, Gstz1, Pomt2, Gm6566, Eif1ad8, Gm18615, ENSMUSG00000113401, Gm6190, 4930473H19Rik, Gm18827, Gm47394, ENSMUSG00000112598, ENSMUSG00000082604, ENSMUSG00000114113, Prima1, ENSMUSG00000055271, Serpina1f, Serpina5, Serpina3k,
Gm47650, ENSMUSG00000093331, Gm32635, 1700121N20Rik, ENSMUSG00000097847, Gm16596, Mir1906-1, ENSMUSG00000098617, ENSMUSG00000094952, ENSMUSG00000095147, Mir3071, Mir434, Mir432, Mir136, Rtl1, Mir539, Mir487b, Mir381, ENSMUSG00000106017, Gm47187, Gm47188, ENSMUSG00000113512, Gm17111, Hsp90aa1, Gm48286,
A730018C14Rik, A530016L24Rik, ENSMUSG00000113830, Jag2, Btbd6, ENSMUSG00000104218, ENSMUSG00000095429, ENSMUSG00000094533, ENSMUSG00000103271, Ighv14-3, Ighv9-1, Ighv9-2, Ighv9-4, Ighv8-1, ENSMUSG00000095200, ENSMUSG00000102502, ENSMUSG00000103254, ENSMUSG00000102315, ENSMUSG00000102281, ENSMUSG00000103873, ENSMUSG00000095130, ENSMUSG00000102991, Ighv1-47, Ighv1-49, Ighv1-55,
Gm7142, ENSMUSG00000105737, ENSMUSG00000096020, ENSMUSG00000094689, ENSMUSG00000106239, ENSMUSG00000065685, ENSMUSG00000099907, Gm20613, Gm18032, Gm48681, Tmem196, ENSMUSG00000096107, Gm47925, ENSMUSG00000114097, Gm48261, Gm48262, ENSMUSG00000113543, Gm8784, Gm48890, Gm18856, B230303A05Rik, A530046M15Rik, ENSMUSG00000094665, Gm18859, Gm26172,
Gm18131, ENSMUSG00000050243, Or2w2, Or2b2b, H3c11, ENSMUSG00000105839, Vmn1r-ps97, ENSMUSG00000084038, Vmn1r222, Gm22452, Slc17a1, Gm11340, Gm53019, Gm11344, Nrsn1, Hdgfl1, 4921520N01Rik, Rps18-ps5, Gm11367, Hus1b, Foxq1, ENSMUSG00000086144, Serpinb1c, Gm11382, Gm11383,
Serpinb6c, Gm48707, Gm48708, Ppp1r3g, Gm48766, Gm47751, Gm47530, Gm9979, Gm48510, Elovl2, Stmnd1, Gm18807, A330033J07Rik, ENSMUSG00000113254, ENSMUSG00000112976, Gm19009, Gm22199, Nxnl2, ENSMUSG00000113426, Gm48548, Drd1, ENSMUSG00000025867, Cdhr2, 4930526F13Rik, Prelid1,
Txndc15, Gm47071, Pitx1, Gm48441, Kif27, Gm47942, Gm47423, Gm34672, Gm48488, Gas1, ENSMUSG00000080668, ENSMUSG00000114460, ENSMUSG00000096874, Gm49393, Cts8, ENSMUSG00000093874, ENSMUSG00000095111, ENSMUSG00000113081, ENSMUSG00000094815, ENSMUSG00000096563, Gm47418, Habp4, Cdk20, ENSMUSG00000113696, Spata31,
ENSMUSG00000114645, ENSMUSG00000114805, Gm49646, Cfap90, Adcy2, Gm17108, Gm48817, Ube2ql1, Gm26018, Mir466f-4, Gm47836, Gm47902, D730050B12Rik, Slc6a3, Nkd2, Gm48235, Glrx, ENSMUSG00000081816, ENSMUSG00000114366, ENSMUSG00000096675, Pou5f2, ENSMUSG00000092650, ENSMUSG00000098245, ENSMUSG00000114313, Gm37054,
Gm29540, Rasgrf2, ENSMUSG00000090907, Gm46389, Pde8b, F2rl1, Gm50469, Sv2c, Gm48579, ENSMUSG00000114425, Gm41030, Gm4815, Gm48050, Gm47550, Gm18413, ENSMUSG00000082956, ENSMUSG00000085340, Ccnb1, Gm29502, ENSMUSG00000114730, ENSMUSG00000084860, Nt5el, ENSMUSG00000114519, Rab3c, ENSMUSG00000114320,
3110015C05Rik, Gm15286, Setd9-ps, Gm47850, 1700084D21Rik, ENSMUSG00000088814, 4921509O07Rik, Gm47479, Gm9633, Gm10732, Gm47336, Tmem267, 3110070M22Rik, Gm36161, Anxa2r1, ENSMUSG00000114940, Tcstv3, 1700110I01Rik, ENSMUSG00000091563, Gm17152, Gm17085, 2610042L04Rik, Gm3252, Gm17047, Gm3667,
ENSMUSG00000114532, Cfap20dc, 4930455B14Rik, ENSMUSG00000045799, ENSMUSG00000114413, Gm48602, Gm24578, Gm6734, Gm4939, Gm48781, Nid2, Nudt13, Myoz1, ENSMUSG00000114728, ENSMUSG00000090381, ENSMUSG00000089887, 4930572O13Rik, Mir3075, ENSMUSG00000114922, Crb1-ps, Asb14, Erc2, ENSMUSG00000109849, ENSMUSG00000114503, Lrtm1,
ENSMUSG00000114815, Gm47414, Il17rb, Gm47570, Gm18681, Cacna1d, ENSMUSG00000115370, ENSMUSG00000115311, Gm49252, Gm22876, Galnt15, Gm23946, Ogdhl, Gm25498, Gm30083, Gm49168, Syt15, Fam25a, Grid1, Gm19129, Gm48663, Rgr, Sftpd, ENSMUSG00000095873, ENSMUSG00000072599,
ENSMUSG00000115056, Gm49104, Gm8267, ENSMUSG00000115321, ENSMUSG00000081840, Bmp4, 4933425B07Rik, Gm49319, Gm8353, Gm3534, Rpl19-ps3, Gm48935, Gm48936, Or4k15c, Or11g26, Or11g2, Rnase9, Ear14, ENSMUSG00000115827, Ear-ps3, Ang4, Trav5-1, Trav6-4, Trav8-1, Trav13-1,
Trav13-4-dv7, Trdv2-1, Trav23, Traj58, Traj57, Traj43, Traj42, Traj41, Traj26, Traj25, Traj24, Traj23, Gm43305, Gm43304, Mir6948, Mhrt, Dhrs2, Nrl, Rec8, Tssk4, Sdr39u1, Mcpt1, Mcpt8, ENSMUSG00000114392, Gm8963,
Gja3, Gjb6, Gm8996, Gm8971, ENSMUSG00000114952, Gm48453, Gm16301, ENSMUSG00000101797, 1700109G14Rik, Vmn1r-ps136, Gm26916, ENSMUSG00000098967, Gm47074, Gm20111, Gm37183, ENSMUSG00000098479, ENSMUSG00000114878, Gm48449, Pnoc, Gm9130, Pnma2, ENSMUSG00000104220, ENSMUSG00000098365, Gm6878, Gm49288,
ENSMUSG00000088717, Npm2, Gm49290, ENSMUSG00000115085, Gm16409, Gm48969, Dnajc15, ENSMUSG00000092774, Gm49015, Zfp957, Gm18605, ENSMUSG00000115664, Gm33121, Rps3a2, Gm36946, Gm18074, Klhl1, ENSMUSG00000115242, Gm49225, Gm49269, ENSMUSG00000115432, Gm16259, Trim52, Gm19146, Slitrk1,
Gm26255, Gm18580, 4930505G20Rik, Gpr180, ENSMUSG00000115515, Mir6391, Hs6st3, Gm48985, ENSMUSG00000115639, ENSMUSG00000115146, Rpl19-ps5, Gm49236, Clybl, Gm9399, Nalcn, Fgf14, Gm16077, Gm24144, ENSMUSG00000078850, Gm46508, Gm49250, Adamts12, ENSMUSG00000088803, ENSMUSG00000095516, Gm2611,
ENSMUSG00000115192, ENSMUSG00000105214, ENSMUSG00000115047, Gm49729, ENSMUSG00000051237, ENSMUSG00000115355, Basp1, Gm49283, ENSMUSG00000094704, Sdc2, Tspyl5, Gm41290, Laptm4b, ENSMUSG00000115345, Gm48965, Gm34093, ENSMUSG00000080408, Gm35019, Gm3362, Odf1, Gm49314, Gm49090, ENSMUSG00000115587, ENSMUSG00000115070, Cthrc1,
ENSMUSG00000095297, Gm49253, ENSMUSG00000115069, Gm49526, Gm18153, Gm26063, Gm2387, ENSMUSG00000115738, Gm26933, Tnfrsf11b, Gm18787, Gm18094, Slc22a22, Sack1a, ENSMUSG00000061490, Gm49356, Gm49498, Gm46499, Gsdmcl1, Adcy8, ENSMUSG00000072541, Gm21961, Gm49241, Oc90, Kcnq3,
Gm17140, Gm19782, ENSMUSG00000095149, Kcnk9, Gm7908, Gm10362, Gm7935, Adgrb1, ENSMUSG00000093340, Gm28976, Ly6m, ENSMUSG00000115332, Cyc1, Mir6954, ENSMUSG00000116145, ENSMUSG00000116298, Apol10a, Gm49410, Apol8, Cacng2, ENSMUSG00000092375, Pvalb, ENSMUSG00000116260, Elfn2, ENSMUSG00000084864,
Pdxp, Mir6956, Baiap2l2, Kcnj4, ENSMUSG00000115971, Gm19141, Gm49512, Xpnpep3, St13, ENSMUSG00000091492, Gm49406, Gm49444, ENSMUSG00000092325, Chadl, Csdc2, Shisa8, Smim45, Wbp2nl, Ndufa6, Mir3080, Mir6392, Shisal1, Gm6847, Ppara, Gm49467,
ENSMUSG00000093261, Zdhhc25, Adm2, Cpt1b, ENSMUSG00000078847, ENSMUSG00000116428, Kif21a, ENSMUSG00000087737, ENSMUSG00000116093, ENSMUSG00000095169, Gm32885, Amigo2, Rpap3, Or8s5, Or5bs2, Olfr278-ps1, Drc2, Gm8973, Mir6960, Gm25999, Gm49458, Gm49485, Aqp6, ENSMUSG00000116311, Tmdd1,
Krt86, Gm49501, ENSMUSG00000116129, ENSMUSG00000105988, ENSMUSG00000116132, Krt73, Krt76, Gm49434, Krt4, Krt79, Krt18, Hoxc8, Hoxc6, Hoxc5, Mir615, Gm28265, Mir148b, Gm22598, Gm52946, Zfp174, ENSMUSG00000093262, Gm42477, Rogdi, AU021092, Gm41414,
ENSMUSG00000089506, Tmem114, Grin2a, Gm7572, Rpl39l, Emp2, Dexi, ENSMUSG00000080790, Gm25276, Pla2g10os, ENSMUSG00000069315, ENSMUSG00000116102, Or7a40, Gm44932, Igll1, 2610318N02Rik, Mir130b, Mir301b, Gm6440, Ccdc74a, ENSMUSG00000116777, Fam246a, Gm49580, ENSMUSG00000092957, Cldn5,
Iglv1, Iglv2, ENSMUSG00000116808, Mir1224, ENSMUSG00000077239, ENSMUSG00000116922, Gm18771, Gm5809, Mir8095, Snord2, Gm24201, Snora81, ENSMUSG00000104599, Adipoq, Gm6640, Gm49515, Gm49516, Tmem207, Gmnc, Gm49645, ENSMUSG00000116581, ENSMUSG00000096112, Gm26419, ENSMUSG00000083903, Tnk2os,
Muc20, Slc12a8, Adcy5, Gm49702, Csta1, Slc15a2, Fstl1, Btnl12, ENSMUSG00000083405, Lsamp, ENSMUSG00000098472, Gap43, Gm15712, Gm49585, Gm15640, ENSMUSG00000118485, Gm17900, Gm8670, Retnlg, 1700116B05Rik, Gm25723, Mir5118, ENSMUSG00000116999, Rpl7a-ps4, Gpr15,
Gm25986, Gm5221, ENSMUSG00000045178, ENSMUSG00000050299, Cxadr, 4930570E03Rik, Ncam2, Gm49561, Gm49228, ENSMUSG00000098604, Cyyr1, 4930556C24Rik, Gm23994, Gm7667, Krtap13, Krtap15-1, Gm49689, Eva1c, ENSMUSG00000093256, Gm49613, ENSMUSG00000065811, Atp5po, ENSMUSG00000087190, Smim34, Kcne1,
ENSMUSG00000097139, 1810053B23Rik, Cbr1, Gm49620, Gm23692, Dscam, Gm9242, Gm10232, 4930517M08Rik, ENSMUSG00000076038, ENSMUSG00000116868, ENSMUSG00000093880, Gm33086, Prr18, T, ENSMUSG00000099384, Gm28118, Gm49964, C030013G03Rik, Gm15946, Gm49898, ENSMUSG00000101639, Gm16050, Tcte2, Gm49936,
Gm38551, ENSMUSG00000116614, Gm5966, Vmn2r99, Gm7217, ENSMUSG00000093429, Vmn1r233, Gm7805, Gm49950, Gm9514, Gm7072, ENSMUSG00000117333, ENSMUSG00000117154, Gm53023, Kremen2, Prss33, Gm15947, ENSMUSG00000085185, ENSMUSG00000095396, Mlst8, Hs3st6, Igfals, Mir3547, Gm25921, Tpsg1,
Cacna1h, Tekt4, Sstr5, Gng13, Wfikkn1, Gm16278, Nhlrc4, Neurl1b, Syngap1, Gm50254, Gm26724, Mir7217, Spdef, Pnpla1, Pnpla1os, ENSMUSG00000087693, Gm18271, Gm50245, ENSMUSG00000118119, Tff1, ENSMUSG00000118157, Gm50138, Gm50102, Gm50108, Sik1,
Gm30571, Gm17572, Notch3, ENSMUSG00000116414, Cyp4f39, Morc2b, Actl9, Gm20507, Marchf2, Kank3, Smim40, Gm50333, ENSMUSG00000098460, Neu1, Gm25744, Mpig6b, Ncr3-ps, Pou5f1, ENSMUSG00000093516, Mucl3, Gm20483, 4833427F10Rik, Mdc1, ENSMUSG00000092224, H2-T25,
ENSMUSG00000092289, Gm20478, ENSMUSG00000092240, Gm20447, Gm20392, Gm20391, Gm20451, Rpl9-ps5, ENSMUSG00000092298, Gm20549, ENSMUSG00000092460, H2-M10.6, Trim15, Or14s1-ps1, ENSMUSG00000092458, Or14j7, Gm20542, Gm49813, Gm49823, ENSMUSG00000045842, Crisp3, Esp3, Rhag, Ptchd4, Adgrf2,
Gm25135, Gm49872, Gm16172, Dnph1, Ptcra, ENSMUSG00000096361, Gm14871, Gm49893, Gm45330, Tdrg1, ENSMUSG00000090012, Gm52954, ENSMUSG00000117009, C330011F03Rik, Gm37248, Gm37266, Gm49914, Gm49915, Ckb-ps1, Slc5a7, Plin4, Gm49879, Mir7b, A230051N06Rik, Znrf4,
Prr22, Acer1, Alkbh7, Gm49888, Nudt12, Gm49866, Gm36201, Lrrc30, Gm17921, Tmem200c, Gm38593, ENSMUSG00000117053, Gm49875, Gm4710, Gm5229, ENSMUSG00000117180, Vit, Gm18649, Gm33055, Gm50087, ENSMUSG00000073371, ENSMUSG00000117446, Gm49967, ENSMUSG00000098828, ENSMUSG00000099317,
ENSMUSG00000100345, Stpg4, ENSMUSG00000117414, Gm50041, Lhcgr, ENSMUSG00000071033, ENSMUSG00000105477, Gm50006, Gm50074, Gm50075, Gm50090, Gm10556, Gm26575, Mpp7, Gm7497, ENSMUSG00000092816, Gm5501, ENSMUSG00000117512, Gm50033, Mir1b, ENSMUSG00000095438, Mir1a-2, Gm29200, Gm50093, Gm50095
